# CUX2 (cut like homeobox 2)

Organism: Homo sapiens
Source: ChEA3, ARCHS4 co-expression library
Content: the 300 genes whose expression follows the factor's most closely across public RNA-seq samples

Co-expressed genes (300):
KRT8P4, OR2H4P, LINC00431, HNRNPA3P14, SLC6A5, PPM1E, HRH1, MPPED1, FABP5P14, SEPTIN3, RAB6B, ADCY1, MAPT, BRSK2, HOXA13, FAM197Y2, LYZL1, KIF3C, NCAM1, RIMS3, CDK5R1, JPH4, NSG2, KCNQ2, SNAP91,
BRSK1, TMEM151B, CLIP3, KALRN, PLXNA4, SV2A, LINGO1, ZFP92, B3GAT1, BSN, PTPRD, SATB2, KIF1A, CAMK2A, SCAMP5, RAB3A, CELF3, GNAO1, NYAP1, ANK2, RBFOX1, ATP1A3, UNC13A, MGAT5B, NMNAT2,
MAP2, NRXN2, KIAA1549L, SULT4A1, ADGRB2, KCNJ4, KIF5A, ADGRL1, JPH3, MAPK8IP2, NCS1, OLFM1, PHF24, SYT7, TTBK1, CACNG7, DNM1, DCLK1, DIRAS1, FAM131B, ABAT, DLG4, SCN3B, STXBP1, SYN1,
KIF5C, SRCIN1, PACSIN1, RUNDC3A, SPTBN2, MYT1L, GRIN1, ATP2B2, PDZD4, MAPK8IP1, CTNND2, F9, PIANP, NDRG4, SLC17A7, NPTXR, SHC3, SYP, APC2, POU3F2, PALM, LRRC4B, CHRNA4, APBA1, PNMA8B,
SLC6A17, PPFIA2, CAMK2N1, UNC5A, RBFOX2, DLGAP1, CSRNP3, DLG2, AUTS2, STX1B, PPP2R2C, LYNX1, TMEM59L, MAT1A, FAM163B, SLC12A5, SLC8A2, ARHGAP21, MAP1A, STMN3, GDI1, ZBTB18, DDN, LMTK3, SPTAN1,
KCNJ9, KIF1B, KNDC1, SNCB, PRRT2, GABBR1, ATP9A, ARNT2, TCF4, ADGRB1, CA11, FAIM2, RPH3A, NGEF, C9, HAPLN4, CYP2C8, CDK5R2, TMOD2, ELAVL3, ARHGEF9, MN1, PSD, YWHAG, WNK2,
ITIH4, HRG, CADM3, KCNA2, HAO1, SMIM10L2A, C3P1, MGAT3, TAT, ATCAY, B4GALNT4, KIF21B, PRKAR1B, CA13, KIAA0408, ITIH1, CRMP1, ATP2B3, HPCAL4, CLSTN3, CPB2, C8A, ASPNAT, ADH4, TRIM2,
PLG, CALM3, CTNNA2, TPPP, SEPTIN5, ADD2, PHYHIP, PDXP, RIMS4, CEND1, MARK1, SMIM10L2B, STMN2, SYNGR1, SV2B, DOCK3, ADAM22, CYP2C9, SYN2, CLSTN1, GABBR2, FAM171A1, EPB41L1, STOX2, ADGRL3,
NAPB, NBEA, CYP8B1, CACNG3, CLASP2, SEZ6L2, HSD17B6, SLC22A7, VSTM2L, RTN1, DPYS, ARHGEF4, CHST1, GRIN2B, PNMA8A, OGDHL, CPLX2, PPFIA3, TENM4, MAP6, CYP4A22, RAB3C, CAMKV, MAP1B, NKAIN1,
C8B, FRMPD4, CPLX1, KNG1, AFM, DCX, PBX1, AKR1C4, CYP2A6, GLRA2, BAAT, TMEM178B, HECTD4, KIDINS220, AGAP1, SNPH, AGXT, ZNF532, GRIK5, CADM2, ADH1A, NREP, APLP1, VAMP2, NLGN2,
CELF5, AKAP6, RAPGEF4, DPYSL5, IQSEC3, PLXNA2, ANKRD24, ENC1, GRIA1, CHRNB2, BASP1, CYP4A11, CHL1, TAGLN3, KCNB1, CHD5, FMO3, PON1, KIF21A, CFHR3, SLC2A2, DUSP8, POU3F3, CYP2E1, KCNT1,
CAMK2B, F12, C6, CORO2B, FBXL16, TTC3, SBK1, TRIM67, CFHR2, NRGN, ACSM2A, TDO2, DNAJC6, RUFY3, GRM5, SERPINC1, IGLON5, CHRM1, APCS, UBE2QL1, DPYSL3, CNKSR2, HP, ABI2, ATP8A2
